Organism: Mus musculus
Source: Enrichr library KOMP2 Mouse Phenotypes 2022
Set type: genes associated with a phenotype
Resource: https://www.mousephenotype.org/

Genes (145):
- Abcb11 (ATP-binding cassette, sub-family B member 11)
- Abcb4 (ATP-binding cassette, sub-family B member 4)
- Abcc2 (ATP-binding cassette, sub-family C member 2)
- Abhd10 (abhydrolase domain containing 10)
- Acsl5 (acyl-CoA synthetase long-chain family member 5)
- Acy1 (aminoacylase 1)
- Agbl4 (ATP/GTP binding protein-like 4)
- Agl (amylo-1,6-glucosidase, 4-alpha-glucanotransferase)
- Apoe (apolipoprotein E)
- Asb18 (ankyrin repeat and SOCS box-containing 18)
- Atp11c (ATPase, class VI, type 11C)
- Baiap2l2 (BAI1-associated protein 2-like 2)
- Barx2 (BarH-like homeobox 2)
- Bcl2l15 (BCLl2-like 15)
- Bcorl1 (BCL6 co-repressor-like 1)
- Becn1 (beclin 1, autophagy related)
- C2cd4b (C2 calcium-dependent domain containing 4B)
- Capn10 (calpain 10)
- Casp4 (caspase 4, apoptosis-related cysteine peptidase)
- Chtf18 (CTF18, chromosome transmission fidelity factor 18)
- Clpp (caseinolytic mitochondrial matrix peptidase proteolytic subunit)
- Cog6 (component of oligomeric golgi complex 6)
- Col11a2 (collagen, type XI, alpha 2)
- Cpap (centrosome assembly and centriole elongation protein)
- Crlf2 (cytokine receptor-like factor 2)
- Csmd3 (CUB and Sushi multiple domains 3)
- Csnk2a2 (casein kinase 2, alpha prime polypeptide)
- Ctnnal1 (catenin alpha like 1)
- Ctsa (cathepsin A)
- Cyp20a1 (cytochrome P450, family 20, subfamily a, polypeptide 1)
- Cyp27b1 (cytochrome P450, family 27, subfamily b, polypeptide 1)
- Cyp4b1 (cytochrome P450, family 4, subfamily b, polypeptide 1)
- Cyp7a1 (cytochrome P450, family 7, subfamily a, polypeptide 1)
- Dct (dopachrome tautomerase)
- Dcun1d3 (defective in cullin neddylation 1 domain containing 3)
- Dnajc13 (DnaJ heat shock protein family (Hsp40) member C13)
- Dock9 (dedicator of cytokinesis 9)
- Dusp16 (dual specificity phosphatase 16)
- Dynll1 (dynein light chain LC8-type 1)
- Enc1 (ectodermal-neural cortex 1)
- Fabp1 (fatty acid binding protein 1, liver)
- Fam114a1 (family with sequence similarity 114, member A1)
- Fbxo7 (F-box protein 7)
- Fis1 (fission, mitochondrial 1)
- Foxo1 (forkhead box O1)
- Gabpa (GA repeat binding protein, alpha)
- Galk2 (galactokinase 2)
- Gdf10 (growth differentiation factor 10)
- Gfi1b (growth factor independent 1B)
- Golt1a (golgi transport 1A)
- Gpbp1 (GC-rich promoter binding protein 1)
- Grin3b (glutamate receptor, ionotropic, NMDA3B)
- Hmbox1 (homeobox containing 1)
- Hnf4a (hepatic nuclear factor 4, alpha)
- Ift38 (intraflagellar transport 38)
- Ift43 (intraflagellar transport 43)
- Il22ra1 (interleukin 22 receptor, alpha 1)
- Ing2 (inhibitor of growth family, member 2)
- Kctd1 (potassium channel tetramerisation domain containing 1)
- Kynu (kynureninase)
- Lactb (lactamase, beta)
- Lat (linker for activation of T cells)
- Lca5l (Leber congenital amaurosis 5-like)
- Lgr5 (leucine rich repeat containing G protein coupled receptor 5)
- Lmnb2 (lamin B2)
- Ltbp1 (latent transforming growth factor beta binding protein 1)
- Maf (MAF bZIP transcription factor)
- Man2a1 (mannosidase 2, alpha 1)
- Mansc4 (MANSC domain containing 4)
- Mfsd1 (major facilitator superfamily domain containing 1)
- Mgrn1 (mahogunin, ring finger 1)
- Mmaa (methylmalonic aciduria (cobalamin deficiency) type A)
- Mx2 (MX dynamin-like GTPase 2)
- Ncoa3 (nuclear receptor coactivator 3)
- Otub2 (OTU domain, ubiquitin aldehyde binding 2)
- Padi4 (peptidyl arginine deiminase, type IV)
- Parp11 (poly (ADP-ribose) polymerase family, member 11)
- Pbx3 (pre B cell leukemia homeobox 3)
- Pcdh9 (protocadherin 9)
- Pde2a (phosphodiesterase 2A, cGMP-stimulated)
- Pdss2 (prenyl (solanesyl) diphosphate synthase, subunit 2)
- Pibf1 (progesterone immunomodulatory binding factor 1)
- Piezo1 (piezo-type mechanosensitive ion channel component 1)
- Pkn2 (protein kinase N2)
- Pmel (premelanosome protein)
- Ppp4c (protein phosphatase 4, catalytic subunit)
- Prelp (proline arginine-rich end leucine-rich repeat)
- Prkab1 (protein kinase, AMP-activated, beta 1 non-catalytic subunit)
- Psmc2 (proteasome (prosome, macropain) 26S subunit, ATPase 2)
- Pus1 (pseudouridine synthase 1)
- Rab3gap2 (RAB3 GTPase activating protein subunit 2)
- Rad1 (RAD1 checkpoint DNA exonuclease)
- Rapgef2 (Rap guanine nucleotide exchange factor (GEF) 2)
- Rbpj (recombination signal binding protein for immunoglobulin kappa J region)
- Retreg3 (reticulophagy regulator family member 3)
- Rhbdl1 (rhomboid like 1)
- Rint1 (RAD50 interactor 1)
- Rnf125 (ring finger protein 125)
- Robo3 (roundabout guidance receptor 3)
- Rwdd1 (RWD domain containing 1)
- Setd6 (SET domain containing 6)
- Sgo1 (shugoshin 1)
- Sh3bp4 (SH3-domain binding protein 4)
- Sh3tc1 (SH3 domain and tetratricopeptide repeats 1)
- Sik3 (SIK family kinase 3)
- Ska2 (spindle and kinetochore associated complex subunit 2)
- Slbp (stem-loop binding protein)
- Slc29a3 (solute carrier family 29 (nucleoside transporters), member 3)
- Slc37a1 (solute carrier family 37 (glycerol-3-phosphate transporter), member 1)
- Slc44a4 (solute carrier family 44, member 4)
- Slc46a1 (solute carrier family 46, member 1)
- Slc52a3 (solute carrier protein family 52, member 3)
- Slc5a6 (solute carrier family 5 (sodium-dependent vitamin transporter), member 6)
- Smarca2 (SWI/SNF related BAF chromatin remodeling complex subunit ATPase 2)
- Smc5 (structural maintenance of chromosomes 5)
- Smg1 (SMG1 nonsense mediated mRNA decay associated PI3K related kinase)
- Smyd4 (SET and MYND domain containing 4)
- Spns2 (SPNS lysolipid transporter 2, sphingosine-1-phosphate)
- Spred2 (sprouty-related EVH1 domain containing 2)
- Stard13 (StAR related lipid transfer domain containing 13)
- Stt3b (STT3, subunit of the oligosaccharyltransferase complex, homolog B (S. cerevisiae))
- Stx16 (syntaxin 16)
- Susd6 (sushi domain containing 6)
- Tax1bp3 (Tax1 (human T cell leukemia virus type I) binding protein 3)
- Tbc1d31 (TBC1 domain family, member 31)
- Thoc7 (THO complex 7)
- Tlk1 (tousled-like kinase 1)
- Tmem115 (transmembrane protein 115)
- Tmem127 (transmembrane protein 127)
- Tmem37 (transmembrane protein 37)
- Tmem63b (transmembrane protein 63b)
- Tmod1 (tropomodulin 1)
- Tnks (tankyrase, TRF1-interacting ankyrin-related ADP-ribose polymerase)
- Traf7 (TNF receptor-associated factor 7)
- Ttc32 (tetratricopeptide repeat domain 32)
- Tulp3 (TUB like protein 3)
- Ube2d1 (ubiquitin-conjugating enzyme E2D 1)
- Usp33 (ubiquitin specific peptidase 33)
- Usp53 (ubiquitin specific peptidase 53)
- Vcf1 (VCP nuclear cofactor family member 1)
- Vcpkmt (valosin containing protein lysine (K) methyltransferase)
- Vps51 (VPS51 GARP complex subunit)
- Wdhd1 (WD repeat and HMG-box DNA binding protein 1)
- Ywhab (tyrosine 3-monooxygenase/tryptophan 5-monooxygenase activation protein, beta polypeptide)
- Zfand6 (zinc finger, AN1-type domain 6)

Gene set: Increased Circulating Bilirubin Level (MP:0005344)
